Organism: Mus musculus
Source: Enrichr library TargetScan microRNA 2017
Set type: predicted targets of a microRNA
Resource: http://www.targetscan.org/

Genes (1239):
2900026A02Rik, A1cf, Aak1, Abca1, Abca3, Abcd3, Abhd13, Abhd2, Abl2, Ablim1, Acad9, Acod1, Acox1, Acoxl, Acss1, Acta1, Acvr1c, Ada, Adam15, Adam9, Adamts2, Adcy2, Add2, Adgra2, Adgrf3,
Adi1, Adm, Afap1l2, Afdn, Aff2, Aff3, Aff4, Agpat3, Agpat4, Ak5, Akap12, Akap13, Akap6, Aldh18a1, Aldh1l1, Alg10, Alx4, Amelx, AMELY, Amot, Amotl1, Angpt1, Angptl1, Ank, Ank2,
Ankmy2, Ankrd44, Ankrd52, Ano3, Ano5, Aoc3, Ap1g1, Apex1, Aplp2, Apool, Aqp1, Aqp11, Aqp4, Arhgap18, Arhgap19, Arhgap20, Arhgap26, Arhgef12, Arhgef6, Arid3b, Arih1, Ark2c, Arl4c, Armc8, Ascl2,
Ash1l, Asns, Aspg, Atad2b, Atf7ip2, Atg10, Atg14, Atg9b, Atl2, Atp10b, Atp10d, Atp1a2, Atp2b2, Atp2b3, Atrn, Atrnl1, Atxn1, Axl, B3glct, B4galt1, Bach1, Bbs4, Bckdhb, Bcorl1, Bdh2,
Bdp1, BEX5, Bfar, Bhlhe40, Bicral, Bivm, Bmf, Bmp3, Bmp6, Bmpr1a, Bnc2, Brd8, Brwd3, Bsn, Btbd2, Btbd7, Btf3l4, Btn1a1, BTN2A1, Btn2a2, Btrc, C11ORF87, C12ORF50, C17ORF100, C17ORF75,
C1ORF21, C1qtnf2, C1rl, C21ORF62, C2ORF80, C6ORF58, C9ORF170, C9ORF47, Cacna1b, Cacna1c, Cacnb2, Cacul1, Cadm2, Calb1, Camk2g, CAPN14, Capn6, Caprin1, Casq2, Cbfa2t3, Cbll1, Cbr4, Cbx2, Cc2d1a, Cc2d1b,
Ccdc126, Ccdc175, Ccdc28a, Ccdc43, Ccn4, Ccna2, Ccnf, Ccnj, Ccpg1, Ccser2, Cd164, Cd200r1, Cd247, Cd2ap, Cd300e, Cd80, Cd96, Cdc14b, Cdca2, Cdh1, Cdh12, Cdh3, Cdh6, Cdhr1, Cdk13,
Ceacam1, Celf2, CENPBD1, Cenpp, Cenpt, Cep44, Cep70, Cep83, Cep85l, Cert1, Ces4a, Cfap97, Cfl2, Cflar, Cgnl1, Chchd7, Chd6, Chd7, Chid1, Chm, Chmp7, Chrac1, Cilk1, Cipc, Clasp1,
Clcn7, Cldn10, Clic5, Clspn, Clstn2, Clybl, Cnot11, Cnrip1, Cntn1, Coa5, Cobll1, Col11a1, Col18a1, Col23a1, Col3a1, Col4a6, Col9a1, Colec12, Copg1, Coro1c, Cox4i2, Cpeb2, Cpeb3, Cped1, Cpne2,
Crebbp, Crebzf, Crlf3, Crtc1, Csf2rb, Csgalnact1, Csrnp2, Csrnp3, Ctcf, Ctdspl2, Ctso, Cttnbp2nl, Cul5, Cux1, CXORF36, Cyb561d1, Cyp19a1, Cyria, Cysltr2, D630045J12Rik, Dab2, Dazap1, Dbi, Dcaf10, Dcaf12,
Dcbld2, Dcp2, Dcun1d5, Ddah1, Ddit4l, Ddx19a, Ddx3x, DDX53, Ddx60, DDX60L, Desi2, Dgat2l6, Diaph3, Dlat, Dlgap2, Dmtf1, Dmxl1, Dnajc6, Dnal1, Dnmbp, Dok3, Dok4, Dok6, Dph6, Dpt,
Dscaml1, Dtx4, Duox2, Dusp16, Dynlt3, E2f6, Eda, Eeig2, Efna2, Efnb2, Efr3a, Egr3, Ehf, Eif3j1, Eif5a2, Elac2, Elf5, Elmod2, Elovl7, Emx1, Enah, Engase, Enkur, Enox2, Enpp4,
Enpp6, Entpd1, Eogt, Epb41, Epb41l1, Epdr1, Epha4, Epha7, Epm2aip1, Epn3, Eps8, Erbb4, Erc2, Erg, Ergic1, Erp27, Esr1, Esrp1, Etv3, Etv5, Etv6, Exoc5, Eya1, Eya2, Eya3,
F5, Fads2, Fam110b, Fam120c, Fam149a, Fam163a, Fam177a, Fam199x, Fam20b, Fam217a, Fam8a1, Fam91a1, Fat3, Faxc, Fbn2, Fbxl16, Fbxl17, Fbxl20, Fbxl4, Fbxl7, Fbxo27, Fbxo3, Fbxo41, Fbxo44, Fbxo47,
Fbxw2, Fbxw7, Fchsd2, Fcsk, Fgb, Fgf1, Fgf2, Fgf7, Fgf9, Fhip1b, Fhip2a, Filip1, Fli1, Flrt3, Flt1, Fmn1, Fmnl2, Fnbp1l, Fnbp4, Fndc3b, Foxf1, Foxj3, Foxk2, Frem2, Frmd6,
Frs2, Fsd1l, Fsip1, Fstl1, Fundc2, Furin, Fut9, Fzd1, Fzd4, Fzd5, Gab2, Gabbr1, Gabpa, Gabrg1, Gadl1, GAGE1, Galk2, Galm, Galnt15, Galnt6, Gata4, Gatad2b, Gatm, Gba2, Gbp5,
Gch1, Gfpt2, Gfra1, Ghr, Gid8, Gipr, Glce, Cycs, Gnai3, Gnb4, Gnrhr, Gpc4, Gpd1l, Gpm6a, Gpr26, Gpx5, Gria2, Gria4, Grid1, Grip2, Grm8, Gse1, Gsk3b, Gtpbp1, Gxylt1,
Hacd3, Hapln1, Hapln4, Has3, Hbp1, Hcn1, Hddc2, Hectd2, Hecw1, Herc4, Hhla1, Hipk2, Hltf, Hmga2, Hmgcs2, Hnf1a, Hook3, Hoxa1, Hoxd1, Hoxd13, Hps3, Hrh3, Hs2st1, Htr2c, Hycc2,
Hypk, Iffo2, Ifna10, IFNA17, IFNW1, Igf1, Igsf3, Ikzf2, Ikzf5, Il18r1, Il1a, Il1rapl2, Il25, Ildr2, Ina, Ing3, Ino80d, Ino80e, Inpp5j, Insig1, Iqgap1, Irs1, Isl1, Itga2, Itga4,
Itk, Itpkb, Itsn1, Jade1, Jade2, Jak2, Jmy, Kank2, Kat6a, Katnal1, Kbtbd8, Kcna1, Kcna4, Kcna7, Kcnd2, Kcne1, Kcnh8, Elk1, Kcnj12, Kcnj13, KCNJ18, Kcnj2, Kcnma1, Kcnn3, Kcnq3, Kcns1,
Kcns2, Kcnt2, Kctd16, Kctd17, Kctd2, Kctd20, Kdelr2, KIAA1324L, KIAA1522, Kif11, Kif13b, Kif14, Kif1b, Kif3a, Kif5c, Klb, Klf12, Klf16, Klf3, Klf4, Klf9, Klhdc7b, Klhl14, Klhl32, Klhl36,
Klhl9, Kmt2d, Krt222, Krt82, KRTAP9-8, L3mbtl3, Lamtor3, Laptm4a, Laptm5, Larp4b, LCE2C, Lclat1, Lcor, Leprot, Lgalsl, Lgr4, Lhfpl2, Lifr, LINC00598, Lman1, Lmo3, Lmx1a, Lox, Lpgat1, Lpp,
Lrch2, Lrp11, LRP5L, Lrrc15, Lrrc4c, Lrrc51, Lrrc59, Lrrc8a, Lrrc8d, Lrrtm3, Lsm10, Lsmem2, Luzp1, Luzp2, Lypd6, Lypla1, Lyset, Lysmd3, Lzts3, Maf, Magt1, Mak16, Mamdc2, Map2, Map3k6,
Map9, Mapk1ip1l, Mapk8ip3, Mapkapk3, Mapkbp1, Mapre2, Mapt, Mark4, Marveld3, Masp1, Matcap1, Mbd1, Mbd4, Mbd5, Mbnl1, Mbnl3, MCF2L2, Mcph1, Mcts1, Mecom, Mef2c, Mef2d, Megf11, Mfng, Mfrp,
Mfsd11, Mga, Mgme1, Mia3, Mib1, Mical3, Mier3, Mims2, Minar1, Mindy2, Miox, Mitf, Mknk1, Mknk2, Mlh1, Mms22l, Mob1b, Mob4, Mpeg1, Mprip, Mr1, Mras, Mrm2, Mrpl16, Mrpl30,
Mrps14, Mrtfa, Mrtfb, Mms19, Ms4a2, Mstn, Mthfs, Mtmr3, Mtpn, Mybpc1, Myo5a, Myo9b, Myocd, Myom3, Naa16, Naa25, Naa38, Nalf1, Nampt, Nars1, Nav1, Nceh1, Ncoa1, Ndel1, Ndfip2,
Ndufaf7, Nebl, Necab1, Necap1, Negr1, Nek11, Nek6, Nek7, Neto1, Neurl1b, Neurl2, Neurod2, Nfam1, Nfia, Nfkb1, Ngly1, Ngrn, Nhlh1, Nhlrc3, Nhsl1, Niban1, Nin, Nipa2, Nipal2, Nlgn3,
Nme7, Nmt1, Nmt2, Nol4, Noto, Nox1, Noxred1, Npas3, Nphs1, Nptx2, Nr1i2, Nr2c2, Nr4a3, Nr5a2, Nrip1, Nsd2, Ntng1, Nubpl, Numb, Nxph2, Ocrl, Odf2, Opalin, Opcml, Ophn1,
Or9q1, Orc4, Osbpl5, Osbpl6, Ostm1, Otp, Otud3, Otulin, Otx2, P2rx5, P4ha1, Pabpc4l, Pafah1b1, Paip1, Paip2b, Pakap, Palm, Papolg, Paqr3, Pard3b, Parm1, Parp12, Parp8, Pax1, Pax2,
Pax6, Pax8, Pbld1, Pccb, Pcdh11x, Pcdh15, Pcdh17, Pcdh19, Pcdh7, Pcmt1, Pcmtd1, Pcsk2, Pdcd1lg2, Pde4a, Pde4d, Pde5a, Pde6a, Pde6g, Pdgfd, Pdgfra, Pdha1, Pdk3, Pdp2, Pdpr, Pdzrn4,
Peak1, Pgm3, Pgr, Phactr2, Phc1, Phf19, Phf21a, Phf8, Phlpp1, Phtf2, Phyhipl, Pi15, Pi4k2a, Pigm, Pigr, Pigz, Pik3ap1, Pik3c2a, Pik3ip1, Pik3r3, Pikfyve, Pip4k2b, Pip5k1c, Pitpna, Pitpnm2,
Pkia, Pkig, Pak1, Pknox1, Pla2g5, PLAC4, Plek, Plekha8, Plekhh2, Plekho2, Plk2, Plpp5, Pls1, Plxna4, Plxnc1, Pmp2, Pnma1, Pnrc1, Podxl, Poli, Popdc3, Pou2f1, Ppargc1a, Ppfia1, Ppfibp1,
Ppil6, Ppp1r14b, Ppp1r9a, Ppp2ca, Ppp6c, Prdm16, Prg4, Prkab2, Prkag3, Prkca, Prkcb, Prkci, Prkd3, Prkn, Prlr, Prnp, Prom1, Prrx1, Cap1, Psd2, Psma1, Psmf1, Ptger2, Ptger3, Ptgfr,
Ptgs2, Pth2r, Ptpn9, Ptprc, Ptprk, Ptpru, Pttg1ip, Pum2, Purb, Purg, Pus10, Rab11fip1, Rab12, Rab15, Rab22a, Rab35, Rab3b, Rab40c, Rab9b, Rabggtb, Rad23b, Rad51c, Rag1, Ralgps1, Rapgef1,
Rapgef5, Raph1, Rars1, Rassf3, Rbak, Rbfox2, Rbm24, Rbm27, Rbm41, Rbm44, Rbms1, Rbms3, Rbpms, Rcn1, Reck, Rem1, Rep15, Reps2, Rest, Rfx1, Rgl1, Rgs21, Rgs7bp, Rheb, Rhobtb1,
Rhoj, Rhoq, Rhpn1, Rims1, Rims3, Rims4, Riok3, Rnase12, Rnaseh2c, Rnf144b, Rnf150, Rnf169, Rnf170, Rnf180, Rnf222, Rnf6, Robo1, Rora, Rorb, Rorc, Rpp30, Rprd2, Rps20, Rps6ka2, Rps6ka6,
Rps6kb2, Rs1, Rsbn1, Rtl4, Rtl9, Runx3, Rwdd4a, Rybp, S100pbp, Sall4, Samd4, Samd5, Sass6, Satb1, Sav1, Scai, Scara3, Scara5, Scarb2, SCD5, Scn1a, Scn2a, Scn5a, Scn8a, Sdk1,
Sdr9c7, Sec14l5, Sec22c, Sec23a, Sele, Sema4g, Septin6, Septin7, Septin8, Serp1, Serpinb5, Serpinb7, Serpinh1, Sap130, Sgms2, Sh3bgrl2, Sh3d19, Sh3tc2, Shc1, Shisa9, Shmt1, Shroom4, SI, Sim1, Sipa1l1,
Sirt5, Six3, Skida1, Sla2, Slc10a7, Slc15a5, Slc16a2, Slc16a4, Slc16a6, Slc16a7, Slc17a7, Slc19a2, Slc1a3, Slc24a1, Slc24a2, Slc25a40, Slc25a46, Slc25a53, Slc26a4, Slc26a9, Slc2a10, Slc30a4, Slc31a1, Slc31a2, Slc35b4,
Slc35d1, Slc35e1, Nat2, Slc38a12, Slc38a7, Slc39a10, Slc41a1, Slc47a1, Slc4a4, Slc4a7, Slc7a6, Slc8a1, Slc8b1, Slc9d1, SLCO1B1, SLCO1B3, SLFN12, Slfn5, Slk, Smad2, Smad4, Smchd1, Smcr8, Smpd3, Smpd4,
Smug1, Snai3, Snca, Sned1, Snrk, Sobp, Socs4, Sod3, Sorcs1, Sox11, Sox14, Sox17, Sox6, Sox7, Sp1, Sp4, Spag6, Spast, Spg21, Spin4, Spire1, Spon1, Spred2, Sptan1, Sptbn1,
Srek1, Srek1ip1, Srl, Srpra, Srsf7, Ssr1, ST20-MTHFS, St3gal1, St6gal1, St8sia3, Ston1, Stpg1, Stra6, Strbp, Stx12, Stx16, Stx3, Stxbp5, Sub1, Sugt1, Supt7l, Syncrip, Syngap1, Syt5, Sytl5,
T, Tab3, Tacc1, Tanc2, Tapbpl, Tax1bp1, Tbc1d22b, Tbc1d31, Tbl1x, Tbx15, Tcaf1, Tceal7, Tcf12, Tenm2, Tent5a, Tesc, Tfap2b, Tgfb3, Tgfbr2, Tgfbr3, Thap2, Thbs1, Thrb, Thsd7a, Thsd7b,
Thumpd3, Timp2, Timp3, Tlcd4, Tle1, Tlk1, Tm6sf1, Tmc7, Tmem106b, Tmem135, Tmem144, Tmem156, Tmem169, Tmem182, Tmem185a, TMEM189-UBE2V1, Tmem215, Tmem236, Tmem26, Tmem33, Tmem65, Tmem98, Tmod2, Tmpo, Tmprss11d,
Tmtc3, Tnfaip1, Tnfrsf19, Tnfsf15, Tnfsf18, Tnip3, Tnpo3, Tnrc18, Tnrc6a, Tns3, Tor1aip2, Tor3a, Tpcn1, Tpm1, Tpp1, Trhde, Trib3, Trim13, Triobp, Triqk, Trmt11, Trp53inp1, Tsc22d2, Tsen15, Tshr,
Tshz2, Tspan17, Tsr1, Ttbk1, Ttbk2, Ttc28, TTC30A, TTC31, Ttc9, Ttll2, Ttpal, Tubb6, Twist1, Txk, Ubash3b, Ube2h, Ube2n, Ube2v1, Ube2z, Ube3a, Ubp1, Ubr1, Ufsp2, Ugdh, UGT2B4,
Ugt2b5, Ulk3, Unc5c, Unc80, Ung, Upf3b, Uqcrq, Usf3, Ush2a, Usp53, Usp9x, Vat1l, Vax1, Vcpkmt, Vgll3, Vldlr, Vopp1, Vps13b, Vps13d, Vstm4, Wdr33, Wee1, Wee2, Wnt10a, Wnt2b,
Wtap, Wwc1, Wwox, Xiap, Xpo4, Xpot, Xpr1, Xrra1, Yaf2, Yap1, Yipf6, Ywhab, Ywhah, ZBED8, Zbtb18, Zbtb20, Zbtb21, Zbtb41, Zbtb44, Zbtb8a, Zc3h12b, Zc3h14, Zc3h4, Zcchc24, Zcchc8,
Zcchc9, Zdhhc16, Zdhhc2, Zdhhc23, Zdhhc3, Zeb1, Zeb2, Zfhx3, Zfp143, Zfp148, Zfp202, Zfp24, Zfp385c, Zfp473, Zfp609, Zfp697, Zfp704, Zfp74, Zfp800, Zfp827, Zfx, ZFY, Zic5, Zkscan1, Zkscan2,
Zkscan8, ZNF197, ZNF236, ZNF25, ZNF275, ZNF623, ZNF80, Znrf1, Zscan29, ZSCAN31, Zswim3, Zxda, Zxdb

Set: mmu-miR-219-5p
